GO term: sperm-egg recognition
Species: Macaca mulatta
Database: Gene Ontology annotations
Description: The initial contact step made between the sperm plasma membrane and outer layer of the egg during fertilization.
Identifier: GO:0035036
Parent terms: is a cell-cell recognition; part of single fertilization
Child terms with annotated genes: binding of sperm to zona pellucida (20)
Aspect: biological process
Evidence codes: IBA biological aspect of ancestor; IEA electronic annotation

Genes annotated directly (8):
- CD9 (CD9 molecule): involved in, IEA
- DCST1 (DC-STAMP domain containing 1): involved in, IBA; IEA
- DCST2 (DC-STAMP domain containing 2): involved in, IBA
- IZUMO1 (izumo sperm-oocyte fusion 1): involved in, IEA
- IZUMO1R (IZUMO1 receptor, JUNO): involved in, IBA; IEA
- SPACA4 (sperm acrosome associated 4): involved in, IBA
- SPACA6 (sperm acrosome associated 6): involved in, IEA
- TMEM81 (transmembrane protein 81): involved in, IBA; IEA

Further genes annotated to more specific terms (18):
- FETUB (fetuin B)
- ADAM1 (a disintegrin and metalloproteinase domain 1)
- LY6K (lymphocyte antigen 6 family member K)
- TEX101 (testis expressed 101)
- ZP2 (zona pellucida glycoprotein 2)
- ZP1 (zona pellucida glycoprotein 1)
- A0A5F7ZIX6
- UBAP2L (ubiquitin associated protein 2 like)
- VDAC2 (voltage dependent anion channel 2)
- SPA17 (sperm autoantigenic protein 17)
- ZPBP (zona pellucida binding protein)
- ADAM2 (ADAM metallopeptidase domain 2)
- LOC709999 (disintegrin and metalloproteinase domain-containing protein 1a-like)
- ZP3 (zona pellucida glycoprotein 3)
- ZP4 (zona pellucida glycoprotein 4)
- ADAM18 (ADAM metallopeptidase domain 18)
- ZPBP2 (zona pellucida binding protein 2)
- ALDOA (aldolase, fructose-bisphosphate A)
